Top1 (topoisomerase (DNA) I)
Mus musculus, ChIP-Atlas target genes

Method: ChIP-seq peaks within 1 kb of the transcription start site, averaged over public experiments; at most 1,000 genes are listed

Genes ranked by mean peak score (1000):
Sspn, Top1, Asmt, Oasl1, H3c15, H3c14, H2ac19, H2ac18, Ppp1r10, H3c6, Gtf3c6, Sfi1, Dynlt2a2, Dynlt2a3, Erdr1x, H3c3, Ermardl2, Alyref2, H4f16, H2bc24, H2bc23, H2ac24, H2ac23, Gm3667, H4c1,
Rdm1, Mrps18b, Tcte3, H2bc1, H2ac1, H1f3, H3c7, H2bc8, H2ac8, H1f5, H3c10, Ermard, Tex14, H4c4, Spmap1, Ftl1, Slc29a2, H4c17, Ppp2r5a, Ermardl1, H3c2, H2bc4, H2ac6, Dux, Slc5a5,
Tlk2, H2bc3, H3c11, H2bc6, H2bc18, H1f1, Ndufb10, 2610042L04Rik, Tmsb10, H2bc21, H2ac21, H2ac20, Pnp, H3c8, BC107364, Spr, Gpr108, H4c9, Dnajb14, Zim1, Lmln, Zfp978, Snapc5, Zc3h10, Gm13285,
Poldip3, Thsd7a, Rab11a, Zfp982, Adsl, Accs, Rpl41, Tst, Mpst, H4c18, Sgce, Peg10, Ncoa4, Mettl26, Dcp1b, Egr1, H4c14, H3c4, Mansc1, Ezh2, C87436, Kcnc3, Tmem181a, Gadd45gip1, Antkmt,
H2ax, Rps11, Bicd1, Zfp617, Wwox, H2bc13, H2ac13, Usp48, Tango6, Tia1, H2bc22, H2ac22, Dapk3, H4c11, H1f4, Apc2, Polg, Akap13, Sem1, Alkbh4, Proser3, Hspb6, Tti1, Rprd1b, Gm13290,
Gm13289, Pcdhga5, Pde9a, Ank1, Tmem184c, 1810009A15Rik, H4c3, H4c12, H2bc9, Fam171b, Cep85l, Txndc16, Gpr137c, Gosr2, Id3, H3c13, H2bc15, H2ac15, Zfp638, Syt14, H4c6, Hspa1l, Hspa1a, H2ac11, Epb41,
Suox, Ahcyl2, Abraxas1, Cacna1a, Srp19, Spata31e2, Slc37a2, Gm13279, Gm13278, Osbpl3, Smo, Ncaph, Cenph, Trap1, Htra4, Zmat5, Uqcr10, Foxc2, BC031181, Znrf1, Tomt, Prkca, Ppp6c, Lamtor1, Hmcn1,
Marchf5, Cpeb3, Ing2, Aggf1, Zxdc, Smarca5, Rai14, Eeig2, Gigyf2, Ndufs3, Kbtbd4, H2bc12, H2ac12, Rce1, Cirbp, Plbd1, Lrba, Adgra2, Gm51425, Vps45, Ube2q2, Col23a1, Msh4, Mt2, Tnfaip8,
Rpusd2, Gm2237, Secisbp2l, Heg1, Tnfsf13b, Hgsnat, Tlcd1, Gins3, Zswim5, Hars2, Hars1, Zfhx3, Egfr, Aak1, B3galt4, Secisbp2, Mtrf1l, Kbtbd8, Btbd9, Ttc14, Sox2, Birc6, Abcb4, Raf1, Dynlt1b,
Zfp791, Tbx21, Lrig1, Xxylt1, H1f2, Slf1, Klhl36, Iars2, Gramd2a, 2210408I21Rik, Tbrg1, Cnot8, Ccser1, Cab39, Chn2, C2cd4b, Nae1, Ca7, Znrf2, Tsen15, Gnal, Zfp760, Skap2, Lrig2, Clip1,
Agbl5, Zfp143, Dennd2a, Pcyox1, Trip12, Galnt7, Fbxo36, Eapp, Hmgxb4, Etfbkmt, Zmym5, Slc35a3, Prickle2, Ksr1, Cntrl, Fut8, Evl, Cpe, Selenot, Jun, Adam22, Snx10, Mri1, Fbxo39, Dstyk,
Colgalt1, Rad23a, Ncapg, Snx33, Serf2, Plagl1, Kif23, Ntm, Tmf1, Gdf3, Clasp2, Ppp1r12b, H60b, Suclg2, Tmem242, Scly, Myo1e, Arl10, Enox1, Heatr5a, Slc25a10, Saraf, Prepl, Camkmt, Wnt5b,
Ptpdc1, Pigx, Cep19, Zranb1, Prdm9, Nfkb1, Irf1, Ccdc142, Cbr4, Tex261, Psma5, Map2k4, Herc1, Bmp1, Uimc1, Rassf8, Gprc5a, Ect2, Vamp1, Tial1, Lypd1, Cracr2a, Cfap418, Nipbl, Mcc,
H2bc11, Ppia, Gcn1, Dpp8, Tti2, Zfyve9, Gpr75, Akap9, Trp53bp2, Fancd2, Emc3, Apbb2, Nefl, Etnk1, Zdhhc21, Pm20d2, Dis3l, Wnt7a, Mitf, Gxylt2, Arl2bp, Upk2, Sdhaf1, Prrt4, Pcbd2,
P2rx5, H2ac25, Fam163a, Zdhhc13, Trpm3, Taf9, Rfxank, Rad17, Mef2bl, Gatad1, Fbxw4, Ddx19a, Borcs8, Ak6, 1810055G02Rik, Slc6a2, Slc35f3, Lrp11, Hacd2, Foxi3, Sgk3, Nudt1, Mrm2, Crtc3, Scand1,
Lin9, Cnbd2, Adamts8, Kbtbd11, Vps4a, Pten, Aspm, Ptpn9, H2-T7, Rtn3, Lsr, Fam187b, Rgs7bp, Prex2, Klhl42, Gcfc2, Mtus2, Efcc1, Palld, Nodal, Poglut3, Nuak1, Ndufc2, Zmynd12, Rarres1,
Ppcs, Kdelr3, Dlc1, Zranb3, R3hdm1, Gm10406, Gfod1, Eif2ak3, Itgav, Hspa1b, Eya1, Dennd5b, Cep164, Shq1, Rrs1, Ppdpf, Mmp15, Zfp37, Tgfa, Sart3, Iscu, P4ha1, Ola1, Gm13272, Abtb1,
Piezo1, Vps33a, Mppe1, Cep112, B3gnt5, Pdcd7, Htra3, Enpp1, D430041D05Rik, Tnfrsf19, Glcci1, Crybg3, Pcsk5, Pcdhga1, Foxj2, Atl3, Ubxn8, Tbca, Def6, Slc35b1, Homer2, Fam222b, Serpinb6a, Ripk1, H3c1,
Antxr1, Slc27a2, Rab5b, Nars2, Kifap3, Marchf8, H2ac10, Ccdc15, Aifm3, Pik3ca, Pard3, Socs7, Fbxo25, Csgalnact1, Urgcp, Mest, St7, Rxylt1, Rptor, Ilf2, Scn4b, Zfp282, Syvn1, Sec14l1, Ccnyl1,
Rapgef5, Pttg1ip, Bcl2l12, Atad2b, Wdr89, Prdm5, Cers6, Tmem38b, Reep1, Gorasp2, Ccdc121rt3, Rft1, Mrpl17, Haus6, Vps13b, Katnal1, Fign, Suco, Stk38l, Fras1, E030030I06Rik, Vdac2, Gprin3, Ctcf, Zfp637,
Ndufb5, Mrpl47, Gm13287, Adar, Slc10a7, Rbmxl1, P2ry1, Dym, BC034090, Usp37, Pparg, Phlda2, Gipc2, Cnot9, Nt5c3, Hdac11, Csgalnact2, Zbtb7c, Polr3e, Mtus1, Gpr19, Rnpep, Prpsap2, Mfn1, Gm13288,
Endod1, Dpf3, Rab39a, Mob4, Med7, Galm, Cdk12, Arhgap12, Cdca8, Airim, Xpa, Wipf1, Stk3, Slc9a1, Rbm6, Chmp5, Bag1, Tbc1d30, Ostm1, Abraxas2, Triobp, Prdx1, Pigk, Pdxdc1, Mpv17l,
Gm51573, Esyt1, 5730455P16Rik, Zfp14, Pomgnt1, Man1a2, Ints12, Gstcd, Ddx52, Ankrd52, Zbtb40, Phc3, Map4k5, Herc3, Fbxo4, Etv3, Atl1, Ufsp1, Tmed8, Samd15, Sox21, Ikzf1, Gm13276, Wipi2, Supt7l,
Slc4a1ap, Robo1, Egln1, Cst3, Zfp879, Tspan9, Septin8, Man1a, Heatr6, Emx1, Ccsap, Aldh4a1, A430005L14Rik, Lypd6, Cdk8, Zfp746, Unc5a, Tbck, Snx25, Slc16a9, Sf3b1, Osbpl6, Nppc, Notch2, Hdhd5,
Ctxnd1, Chmp7, Aimp1, Thoc5, Skp1, Ryr2, Plekhg2, Plcg2, Pik3c2a, Med9, Marveld2, Eefsec, Adam10, Tfip11, Spc24, Sec61a1, Sccpdh, Rora, Ptar1, Osbpl11, Cotl1, Bbx, Ampd3, Ube3c, Ikbkb,
Gmps, Zfp1005, Zscan12, Uhmk1, Sema3f, Rnf150, Rasgef1a, Nr3c1, Fam171a2, Atad1, Zfp30, Pikfyve, Phax, Mlycd, Jagn1, Idh1, Hoxa10, Cdk5rap1, Borcs5, Aldh7a1, Add2, Trim36, Sipa1l2, Naxd, Kdm7a,
Gucy1a2, Dyrk3, Abhd3, Wwp1, Whrn, Urb2, Tgfb2, Taf5l, Nphp3, Misp3, Mcmdc2, Leng1, Klhl24, Erlec1, Edem3, Chst5, Bola3, Asb3, Zkscan8, Snph, Slc35f1, Klhl20, Inpp5e, Ier2, Hadh,
Fbxo10, Bpifb5, Basp1, Avl9, Abcb1b, Steap1, N4bp2, Kif11, Itpr3, Eif2b3, Eif1ad, Cpt1a, Yju2b, Banf1, Zfp426, Xpot, Trappc6b, Sirt7, Prkag2, Lrch3, Limk2, Fnta, Dcun1d4, Zmiz1, Srxn1,
Rerg, Rcbtb1, Nt5c3b, Neto2, Klhl10, Gm3739, Cdkn2c, Ccdc77, Smim48, Ubr4, Rnf157, Pon3, Malsu1, Fanca, Zfp276, Vps9d1, Usp34, Spsb3, Slc22a17, Nubp2, Lin7c, Hint2, Erbb2, Dgki, Cnih3,
Chmp4c, Cfap100, Camk1d, Ascl4, Sanbr, Vrk2, Usp3, Sucla2, Shisal2b, Rb1cc1, Pole3, Lyst, Lix1l, Id4, Hs3st5, Grpel2, Fyn, 4933430I17Rik, Zfp398, Ppm1e, Myl12a, Hoxd9, Entrep2, Efs, Cyp51,
Bcl6, Zfp808, Vgll4, Smpd4, Rnf125, Rab2a, Nr4a2, Gldc, Focad, Dnajc1, Dlst, Angel1, Ago4, Adamts18, Zdhhc1, Trmt44, Tm2d2, Syk, Slc16a14, Sgpp1, Sema5b, Samhd1, Igfbp7, Golga5, Ern1,
Commd3, Ccnf, Adam9, Ttf1, Rnf8, Rnf14, Rab3ip, Prok2, Mxd1, Kdsr, Irf9, Foxp1, E4f1, Creld1, Clip4, Chd9, Acot2, Zc3h13, Upf1, Ubn1, Sox15, Mkln1, Glyr1, Ggct, Gatb,
Erf, Atp6v1h, Zfp97, Sugct, Slc35d1, Psmd3, Nexn, Necab3, Mplkip, Jmjd1c, Frmd4b, Depdc1b, Cttnbp2, Ctnnal1, Chmp2b, Znhit2, Usp8, Sac3d1, Lig3, Gfpt1, Cdc20b, Ankrd13c, Zzef1, Papolg, Pan3,
Ndufa2, Ndufa10, Myo6, Mab21l2, Ik, Hsdl1, H2bc27, Glrb, Gins4, Frat1, Dock8, Dnaaf1, Dennd1b, Ddhd2, Cyb5d2, Ctxn1, Cryba2, Chmp3, Cfl2, Ca11, Ankrd50, Zfand6, Tbc1d8, Stk32c, Srsf11,
Slc22a15, Scp2, Rnf187, Pcsk1, Mrpl53, Mark3, Mapk6, Klf7, Irf5, Ifngr1, Hnrnpf, Fip1l1, Fam124a, Dcun1d1, Cd300lg, Xpo6, Tlcd3a, Slc9a5, Slc23a2, Siah1a, Sgk1, Rogdi, Osbpl1a, Ints8, Haus4,
Gcsh, Fhod1, Dcbld2, Cflar, Vangl1, Dynlt4, Strap, Snx9, Slc25a1, Rgs10, Rbm33, Ramac, Nt5dc3, Nrarp, Maml1, Hmox2, Gyg1, Elmo1, Cdv3, Btbd19, Zfp882, Sgms1, Scyl3, Ptprk, Prrg4,
Pak2, Med6, Lsm5, Knl1, Itpripl2, Ica1l, Helz, Heatr3, Cfap77, Zfp623, Vash1, Syne2, Slc3a2, Rgs9bp, Pdgfrl, P2rx2, Ociad1, Nup133, Mras, Lyrm2, Ldhb, Grcc10, Flvcr1, Fam185a, Ccdc146,
Ccdc102a, Akr1b1, Acot6, Zfp65, Tut7, Stom, Slc7a2, Slc66a1, Slc38a9, Sfrp5, Rpl36, Pknox2, Phc2, Pcdhga7, Nop14, Mettl8, Maf, Iqsec1, Grk4, Filip1l, Dmxl2, Dcaf17, Boc, Akr7a5, Vasn,
Usp12, Stard10, Slc45a3, Sel1l, Rhno1, Papss1, P2ry2, Oxsm, Ngly1, Nemp1, Nek7, Klf14, Ift57, Foxm1, Fgd4, Fbxl4, Dop1a, Depdc7, Cul1, Csnk2a1, Clmp, B3galt1, Yipf1, Ubr2, Ttll13,
Thap4, Tcf3, Rps5, Psmd7, Peak1, Marchf6, Hmg20a, Hjurp, Gm3264, Atg4b, A730008H23Rik, 2310022B05Rik, Zfp69, Zc3h12c, Vwa8, Txnrd1, Top2b, Tnfrsf22, Spg7, Spc25, Runx1t1, Ror2, Pde8b, Map3k4, Irf2bp2
